Pathway: BIOCARTA_MITOCHONDRIA_PATHWAY
Species: Rattus norvegicus
Database: MSigDB C2, Enrichment Map gene sets
Note: members projected from human orthologs

Genes (19):
Casp6, Birc2, Dffb, Casp9, Bcl2, Bak1, Bid, Endog, Xiap, Bik, Dffa, Birc3, Aifm1, Diablo, Casp7, Casp3, Casp8, Apaf1, Bax
